# JNJ-42847922

Organism: Homo sapiens
Source: Probes & Drugs

Targets (5):
- CYP1A2 (cytochrome P450 family 1 subfamily A member 2): biochemical pActivity 4.33
- CYP2C19 (cytochrome P450 family 2 subfamily C member 19): biochemical pActivity 5.04
- CYP2D6 (cytochrome P450 family 2 subfamily D member 6 (gene/pseudogene)): biochemical pActivity 4.21
- HCRTR1 (hypocretin receptor 1): antagonist; biochemical pActivity 6.2; cellular pActivity 5.89
- HCRTR2 (hypocretin receptor 2): antagonist; biochemical pActivity 8.4; cellular pActivity 8.05; drug target
